Organism: Rattus norvegicus
Source: miEAA, GO Annotations indirect mature

microRNAs (1):
- rno-miR-290

microRNA set: centrosome localization (GO:0051642)
